Organism: Homo sapiens
Source: SynGO expert annotations, shown on human orthologs

Genes annotated directly (1):
- SNX1 (sorting nexin 1): (Intact tissue, Antibody, Electron Microscopy) PMID 24261326

Synaptic term: extrinsic component of postsynaptic endosome membrane
Identifier: GO:0098999
Parent terms: under postsynaptic endosome membrane
